Organism: Mus musculus
Source: miEAA, NPInter precursor

microRNAs (2):
- mmu-mir-150
- mmu-mir-29a

microRNA set: NONMMUG030728
